GO term: regulation of clathrin-dependent endocytosis
Species: Sus scrofa
Database: Gene Ontology annotations
Description: Any process that modulates the frequency, rate or extent of clathrin-mediated endocytosis.
Identifier: GO:2000369
Synonyms: regulation of clathrin coated pit-dependent endocytosis; regulation of clathrin-mediated endocytosis
Parent terms: is a regulation of receptor-mediated endocytosis
Regulates: regulates clathrin-dependent endocytosis
Child terms with annotated genes: negative regulation of clathrin-dependent endocytosis (4); positive regulation of clathrin-dependent endocytosis (2)
Aspect: biological process
Evidence codes: IBA biological aspect of ancestor; IDA direct assay; IEA electronic annotation

Genes annotated directly (5):
- BMP2K (BMP2 inducible kinase): involved in, IBA
- SMAP1 (small ArfGAP 1): involved in, IBA
- AAK1 (AP2 associated kinase 1): involved in, IDA PMID:11877457; IBA
- CCDC32 (coiled-coil domain containing 32): involved in, IEA
- USH1G (USH1 protein network component sans): involved in, IEA

Further genes annotated to more specific terms (6):
- ACADS (acyl-CoA dehydrogenase short chain)
- UNC119 (unc-119 lipid binding chaperone)
- NEU3 (neuraminidase 3)
- UBQLN2 (ubiquilin 2)
- DAB2 (DAB adaptor protein 2)
- DGKD (diacylglycerol kinase delta)
